Set: segmental peripheral demyelination/remyelination
Species: Homo sapiens
Database: Harmonizome dataset HPO Gene-Disease Associations
Description: A segmental pattern of demyelination and regeneration (remyelination) affecting peripheral nerves. (Human Phenotype Ontology, HP_0003481)
Link: http://compbio.charite.de/hpoweb/showterm?id=HP:0003481
Set type: phenotype
Association: gene-phenotype associations by mapping disease genes to disease phenotypes
Measurement: association by data aggregation

Genes (10):
- DNM2 (dynamin 2)
- EGR2 (early growth response 2)
- LITAF (lipopolysaccharide induced TNF factor)
- MPZ (myelin protein zero)
- NDRG1 (N-myc downstream regulated 1)
- NEFL (neurofilament light chain)
- PMP22 (peripheral myelin protein 22)
- PRPS1 (phosphoribosyl pyrophosphate synthetase 1)
- PRX (periaxin)
- SBF2 (SET binding factor 2)
